# tRNA (cytidine) methyltransferase activity

Organism: Dictyostelium discoideum
Source: Gene Ontology annotations
Aspect: molecular function
Evidence codes: IDA direct assay

Catalysis of the reaction: S-adenosyl-L-methionine + tRNA = S-adenosyl-L-homocysteine + tRNA containing methylcytosine.

Genes annotated directly (1):
- dnmA (DNA -methyltransferase): enables, IDA PMID:23877245

Further genes annotated to more specific terms (3):
- DDB_G0293682 (hypothetical protein)
- DDB_G0295715 (NOL1/NOP2/Sun family protein)
- fsjA (rRNA -methyltransferase)

Identifier: GO:0016427
Synonyms: tRNA (cytosine) methyltransferase activity
Parent terms: is a tRNA methyltransferase activity; is a S-adenosylmethionine-dependent methyltransferase activity
Child terms with annotated genes: tRNA (cytidine-N5)-methyltransferase activity (2); tRNA (cytidine(4)/adenine(4)-2'-O-ribose)-methyltransferase activity (1); tRNA (cytidine(34)-2'-O-ribose)-methyltransferase activity (1)
